RVH-421
Homo sapiens, Enrichr library DepMap CRISPR GeneDependency CellLines 2023

Set type: genes whose CRISPR knockout reduces the fitness of a cancer cell line
Resource: https://depmap.org/

Genes (646):
AARS2, ABHD11, ABHD15, ACACA, ACAD9, ACD, ACTR5, ADNP, ADRM1, ADSS2, AGAP2, AHCYL1, AHR, AIP, AKIP1, AKIRIN1, AKR7A3, ANKRD11, ANKRD17, ANKRD52, ANP32E, AP3B1, AP3D1, APEH, ARF6,
ARHGAP11A, ARHGEF5, ARID2, ARMC10, ARNT, ASCC3, ATIC, ATP1B3, ATP23, ATP5MC1, ATP5ME, ATP5PO, AURKAIP1, BAP1, BARD1, BCDIN3D, BCS1L, BICD2, BRAF, BRCA1, BRCA2, BRD1, BRD2, BRMS1, BSCL2,
BTAF1, C11orf68, C17orf58, C1QBP, C2orf68, C2orf69, C3orf38, C6orf136, C8orf33, CA5A, CACNB3, CACYBP, CAD, CALML6, CAMSAP2, CARM1, CARNS1, CCDC12, CCDC137, CCDC22, CCDC43, CCND3, CCNT1, CCS, CDCA3,
CDH2, CDK6, CDS2, CEBPB, CENPF, CEP131, CEP350, CEP43, CEP78, CFAP410, CHKA, CHLSN, CHRM4, CHTF8, CHTOP, CIAO2A, CIT, CLCC1, CLK2, CLUH, CNIH4, CNOT2, CNOT9, COA3, COA7,
COA8, COG6, COIL, COP1, COQ2, COQ5, COQ7, COX10, COX11, COX18, COX4I1, COX5B, COX6B1, COX6C, COXFA4, CPAMD8, CRYGD, CS, CSH2, CSKMT, CTDNEP1, CTDSP2, CTNND1, CUL2, CXXC1,
CYB561D1, CYB5B, CYB5R4, CYC1, CYP27B1, DARS2, DAZAP1, DDN, DET1, DHX30, DIAPH3, DICER1, DIDO1, DIPK1A, DLD, DLG5, DLGAP5, DLST, DLX6, DNAJA1, DNAJC13, DOCK7, DPM2, DPM3, DPY30,
DRAM1, DRAP1, DRG1, DROSHA, DSCC1, DUSP10, DUSP4, DUXA, E2F1, E2F4, EARS2, EGLN1, EHMT1, EHMT2, ELMO2, ELOA, EMC4, EPC1, EPC2, ERAL1, ETV5, EXO1, EXOC8, FAAP100, FAAP20,
FAF1, FAHD2A, FAM50A, FANCF, FANCM, FAR2, FASN, FBLIM1, FBXL12, FBXL6, FCHO2, FERMT2, FOLH1, FOXRED1, FOXRED2, FPGS, FRG2C, GALE, GALP, GART, GATAD2A, GCN1, GIGYF1, GJA3, GJC3,
GLI4, GLRX3, GLRX5, GNA13, GNAQ, GNPNAT1, GOLGA6D, GOT2, GPC2, GPI, GRSF1, GSDMD, GTSE1, H1-2, H1-3, H2AC25, H2AC8, H3C1, H3C11, H3C7, HAPLN2, HAPSTR1, HARS2, HEATR3, HELZ,
HIGD2A, HK2, HNRNPA2B1, HNRNPD, HNRNPR, HNRNPUL2, HOXC10, HOXC5, HSD17B10, HSF1, HSPA14, HUS1, IBA57, ICE2, ICMT, IDH3A, IMMT, INHBE, INTS10, IPO4, IPO5, IPPK, IRF2BP1, IRF4, ISCA1,
ITGAV, KAT7, KATNB1, KCNA10, KGD4, KHSRP, KIAA1143, KIAA2013, KIF18B, KIF2C, KIFC1, KLF16, KLHL11, KMT2D, KPNA2, KRAS, LAMTOR4, LARS2, LCMT1, LIAS, LLPH, LMBR1L, LRCH4, LSM14A, MAFF,
MAML2, MAN1A2, MANF, MAP1LC3A, MAP2K2, MAP3K11, MAP4K2, MAPK1, MAPRE1, MARCHF9, MARK2, MATR3, MBLAC1, MBTD1, MBTPS2, MCMBP, MDM2, MEAF6, MED25, MEMO1, METTL1, METTL15, METTL17, MEX3A, MFSD1,
MICOS10, MIPEP, MITF, MKRN1, MOG, MRM2, MRPL14, MRPL15, MRPL16, MRPL17, MRPL18, MRPL19, MRPL2, MRPL20, MRPL24, MRPL28, MRPL3, MRPL44, MRPL46, MRPL47, MRPL48, MRPL50, MRPL51, MRPL58, MRPL9,
MRPS18B, MRPS18C, MRPS26, MRPS28, MRPS31, MRPS35, MRPS7, MRPS9, MTERF4, MTMR6, MTO1, MTRF1L, MTRFR, MUC20, MUS81, MYG1, MYO10, MYO1H, MZT2A, NAA30, NAA40, NAMPT, NASP, NBEAL1, NCOA4,
NCOA6, NDUFA1, NDUFA10, NDUFA2, NDUFA5, NDUFA6, NDUFA8, NDUFAF3, NDUFAF4, NDUFAF7, NDUFB11, NDUFB2, NDUFB4, NDUFB5, NDUFB6, NDUFB8, NDUFC1, NDUFS2, NDUFV2, NFATC2IP, NFE2L1, NFKBIE, NFRKB, NGLY1, NGRN,
NIPBL, NME2, NMNAT1, NONO, NPEPPS, NR2C2AP, NSUN4, NUDT22, NXT1, OAZ1, OLFML3, OR1E2, OR2T2, OR2T27, OR4D9, OR4K1, OR6C6, OR8I2, OR9G1, OVGP1, P2RX3, P3H1, PAGR1, PAQR6, PARS2,
PAX3, PAXIP1, PC, PCM1, PCNT, PCNX3, PDCD2L, PDCD6IP, PDCL, PDE12, PDHB, PDS5A, PDSS1, PEA15, PET117, PEX11B, PFAS, PGM3, PHC1, PHF12, PIGH, PIK3CB, PITRM1, PKN2, PLEKHM1,
PMVK, POGZ, POLE3, POLE4, POLG, POLG2, POLQ, POM121, PPA2, PPCDC, PPIH, PPM1D, PPM1G, PPP2R2A, PPP6C, PPP6R2, PPP6R3, PPTC7, PRCC, PRDX2, PRORP, PSME3, PSMF1, PSMG1, PSPC1,
PTK2, PTMS, PUS1, PVRIG, PYM1, PYURF, QRICH1, QRSL1, RAB13, RAB21, RAC3, RANBP3, RARS2, RASA4B, RBM5, RBSN, RCC1L, RCOR1, RCOR2, RELA, RFK, RGP1, RHOA, RHPN1, RIC8A,
RICTOR, RMI2, RNF14, RNF41, RPIA, RPUSD4, RRAGA, RREB1, RSAD1, RTN4IP1, SAMD4B, SCAF1, SCAND1, SCG5, SCNM1, SCYL1, SDHAF2, SDHB, SELENOH, SEPHS2, SEPTIN9, SERHL2, SERINC3, SETD1B, SETDB1,
SETX, SIGLEC11, SINHCAF, SIRT7, SIX1, SLC20A1, SLC25A1, SLC25A10, SLC25A22, SLC25A24, SLC25A38, SLC25A41, SLC35A1, SLC38A2, SLC39A10, SLC3A2, SLC4A7, SLC7A5, SLFNL1, SMG8, SMIM7, SMPD4, SNAI2, SNX32, SOX10,
SOX9, SP1, SPACDR, SPG21, SPIC, SPNS1, SPTSSA, SRI, SRRM2, SSX5, STAG2, STAMBP, STARD7, STIP1, STK3, STXBP1, SURF1, SUZ12, SYT7, TACC3, TAF13, TAF3, TAFAZZIN, TBC1D10B, TBC1D10C,
TEAD4, TEFM, TEKT4, TFAP2A, TFAP2C, TFAP4, TGFBRAP1, THAP5, TIGD5, TIMM17A, TIMM8A, TIMMDC1, TIPRL, TKT, TLCD1, TLN1, TM7SF2, TM9SF4, TMCO6, TMEM11, TMEM201, TMEM242, TMEM70, TMEM80, TMSB10,
TMX2, TNPO1, TOR1AIP2, TPH2, TRAPPC14, TRIM28, TRIM61, TRMT10C, TSC22D2, TSFM, TSLIG3B, TSN, TSPYL5, TTYH2, TUBB3, TUBB4B, TUFM, TWF1, TWNK, TXNL1, UBA5, UBE2A, UBE2O, UBE4B, UBIAD1,
UBL7, UBQLN1, UCHL5, UFM1, UGCG, UMPS, UNC45A, UNC50, UQCC2, UQCC3, UQCR10, UQCR11, UQCRQ, USP38, UXS1, VCPIP1, VPS45, VPS54, VPS8, VTI1B, WAC, WARS2, WASHC3, WASHC5, WDR48,
WDR73, XRCC4, XTBD1, YAP1, YME1L1, YTHDF2, YWHAB, ZBTB39, ZC3H7A, ZFAND5, ZFP36L2, ZFR, ZMIZ1, ZNF143, ZNF217, ZNF468, ZNF511, ZNF593, ZNF696, ZNF789, ZNF91
